Cervus nippon taiouanus: curated Gene Ontology annotations
Source: UniProt-GOA
Evidence codes: ISS sequence or structural similarity

mitochondrial inner membrane (cellular component, GO:0005743)
- MT-CYB (Cytochrome b): located in, ISS
